N-acetyltransferases (NAT)
Homo sapiens, HGNC gene groups

Identifier: HGNC group 1132
Child terms with annotated genes: Arylamine N-acetyltransferases (3); GCN5 related N-acetyltransferases (24)

Arylamine N-acetyltransferases (3):
NATP, NAT1, NAT2

GCN5 related N-acetyltransferases (24):
AANAT, ASPNAT, ELP3, GNPNAT1, KAT14, KAT2A, KAT2B, NAA10, NAA11, NAA20, NAA30, NAA40, NAA50, NAA60, NAA80, NAGS, NAT10, NAT14, NAT16, NAT8, NAT9, SAT1, SAT2, SATL1
